regulation of intestinal D-glucose absorption
Macaca mulatta, Gene Ontology annotations

Any process that modulates the frequency, rate or extent of intestinal D-glucose absorption.

Identifier: GO:1903985
Parent terms: is a regulation of intestinal absorption
Regulates: regulates intestinal D-glucose absorption
Aspect: biological process
Evidence codes: IEA electronic annotation

Genes annotated directly (2):
- CLDN15 (claudin 15): involved in, IEA
- F6Z8S4: involved in, IEA
